Organism: Homo sapiens
Source: Harmonizome dataset Pathway Commons Protein-Protein Interactions
Set type: interacting protein
Association: protein-protein associations from low-throughput or high-throughput protein-protein interaction data
Measurement: association by data aggregation

Genes (467):
LEMD3 BNIP1 HIP1 NEDD1 REPS1 CISD2 SCYL1 TNFAIP8 KLC4 WDFY1 SH2D3A EHD4 VPS52 TRAPPC3 VPS16 GOSR2 STARD7 KLC2 GOSR1 EXOC3 NEK9 BLOC1S1 VAC14 RAB3GAP2 SMC3
GOLGA7 SLC30A9 PPP2R2A MOB1B RINT1 HIP1R VPS25 VPS29 VPS39 ARHGEF26 YIF1A GADD45GIP1 LSG1 STOML2 LAMP1 LANCL1 SEPTIN10 CSNK1D TNK1 PTPN6 TSG101 VPS11 RPS6KA4 RAB2A NAPG
SNX9 SELENBP1 USO1 ITPK1 SGK3 ROCK1 PIK3R1 RHOT2 STK39 PRKAG1 KNTC1 PHLDA2 RALA ATR ARAF SEPTIN8 RIC8A RAB25 STXBP2 PSEN1 DGKQ MAPK13 RAB9A ABI1 PLA2G4A
GBA1 GOLT1B GTPBP1 TGFBRAP1 AP2M1 HTT EXOC1 RHOF GPRC5A ARHGAP17 RAB43 WASHC5 ILK SEC61B STXBP3 CSNK2A2 GOPC AP3D1 GNA11 SCARB2 COG4 SFT2D2 KIF11 VPS35 ARHGEF1
LAMP2 STAM VTA1 SH3GLB1 DUSP3 COG3 ATP6V1A JAK1 SCAMP2 SH3BP1 MOSPD2 AP2A2 PTPN1 NUDC SH3GLB2 SNF8 WLS CLTA PRKAA1 MVP PTP4A1 CLCN7 APP RAP1A RMND1
VPS45 EHD1 TAP2 PDZD8 TRAPPC4 AP3M1 CDC42 PPP2R1B ARHGEF10L ACSF2 CPLX1 RAB1A ARAP3 TRAPPC5 NF1 TSC1 DYNC1LI1 PMF1 RALB LIN7C VRK1 WASH2P VPS18 GBF1 SNX8
STX4 HOOK1 KIF5B NIBAN2 WASHC4 EGFR TLN1 STAT5A CDK11A IST1 ANXA9 STEAP3 GOLPH3 NRAS CDC42BPG SCAMP1 SEPTIN7 ARHGAP8 SNAPIN FLII EXOC8 TMED1 TBC1D1 ARFRP1 COPB2
CDC42SE2 AP2A1 SYNJ2BP AP1S1 SDF4 TBC1D17 RANBP1 MAPKAPK2 CDK5 SMC1A EPB41L2 CDK1 DCTN2 ARHGAP18 TJP2 SCAMP3 PCTP RHEB RB1 USE1 CIB1 NEK6 RAB18 ERBIN OSBP
SNX15 STX12 NSF MVB12A RHOT1 GRTP1 TBC1D4 GOLPH3L SPC25 RRAS BLOC1S4 FNBP1L APPL2 ATG3 CHEK1 IRF9 RBX1 SNX6 FBXO6 OSBPL3 BAIAP2 MAPK3 RAB7A ATP6V1B2 SNX3
SACM1L CTSA MAP2K2 ANAPC7 ELMO3 GALC SNX2 ATP6V1E1 USP9X PTK2B STX17 RAB8A DYNLRB1 SNX13 CHMP6 MON2 PLEK2 PRKAB1 ERGIC1 SEL1L RAB5B PCYOX1 DYNC1LI2 FIG4 RANGAP1
DIAPH1 TAP1 HAUS1 SNX4 DOP1B ANKFY1 TBC1D9B SMAD4 GAPVD1 OSBPL11 SEPTIN9 KLC1 RIN1 TELO2 SNX12 RAB35 ARHGAP1 PITPNA PDS5B DYNLL1 RHOG ATP6V1H ARFGEF2 SNX1 RABL2A
COPZ1 DOCK5 PTK2 MAP2K3 CASK TM9SF1 VASP RAB1B EPB41L5 FGD4 PDS5A VPS28 PRKAR2A RPS6KA3 GM2A PGAM5 ANXA6 MAP2K4 SHD DTNBP1 PPT1 CALR PLEKHF2 TBC1D10B RAB5A
AP2B1 VPS37B HAUS3 TAOK1 PLIN3 RPS6KA5 VAPB SEPTIN11 TAGLN2 RAB21 PPM1B NAGLU PPP1CA ARL8B PITPNM1 EXOC4 MTOR SEC31A EXPH5 MCM2 DYNC1I2 NCSTN TRIM28 SEC22B BCAP31
MAP1S SMAD2 STX5 STAT3 BIN1 SCAMP4 CDC23 TTI1 OXSR1 MAPK14 HLA-B TUBGCP2 STAT1 TTC19 GSK3B ARL2 EXOC5 RAC1 AGK RHOA BLOC1S2 SCFD2 SNX5 SEPTIN2 XPO4
SNTB2 NAPA LAMTOR3 ATP6V1D COPB1 PACSIN2 ERBB3 CALM1 HGS STX3 PICK1 ARHGEF2 ACAP2 SNX17 DOCK1 RUFY1 PLEKHA1 CDC42BPB EXOC2 ERLIN2 ADRM1 VAMP3 RAP2B URGCP RAB13
NCAPG MAPK8 ARFGEF1 ATP6V0C KHDRBS1 SIGMAR1 RSU1 AP3B1 NEU1 CLASP2 SH3GL2 CLN5 MYOF RAB20 CAB39 STX7 ERGIC2 TXLNA NKIRAS2 HOOK2 XPOT EPHB2 XPO7 SNX14 UNC93B1
LYN ARL15 ECSIT VPS33A RRAS2 SEC61A1 ARCN1 COPE STK38 ZFPL1 ARL5A SNX27 SNAP23 SMC4 NF2 AP3S1 STX18 ABR STAT5B ZW10 PTPN9 FGD3 SEC61G SNAP29 FERMT1
VPS51 GDI2 YKT6 SNX7 CUX1 RAP1GDS1 GOLIM4 MYO6 SKP1 HAX1 VPS33B CDIPT ZWILCH MAPK1 WDFY3 CKAP5 VPS36 TBC1D15 PSAP COG5 EXOC7 PHLDA3 CHP1 STAT6 PRKDC
VAPA OSBPL8 ATP6V1C2 CLPB ARF6 DNM1L LRBA PIK3R4 SYK PDCD4 ARL6IP1 MAD2L1 TAOK3 VPS26A GNAQ RPS6KA1 EXOC6

Gene set: NAAA
N-acylethanolamine acid amidase. This gene encodes an N-acylethanolamine-hydrolyzing enzyme which is highly similar to acid ceramidase. Multiple transcript variants encoding different isoforms have been found for this gene. [provided by RefSeq, Jul 2008] (NCBI Entrez Gene Database, 27163)
Link: http://www.ncbi.nlm.nih.gov/gene/27163
